Organism: Homo sapiens
Source: Harmonizome dataset NURSA Protein Complexes
Set type: protein complex
Association: protein-protein complex associations by identification of protein in complex recovered using IP-MS
Measurement: protein complex by immuno-precipitation followed by mass spectrometry

Genes (118):
ACTB, ACTG1, ACTG2, ACTL6A, AHNAK, ANLN, API5, ARF5, ARL1, ATP5F1A, ATP5F1B, CCAR2, CCT2, CCT3, CCT4, CCT8, CDC37, CDK4, COPZ1, CRBN, CSTA, DCD, DDB1, DDX17, DDX39A,
DDX3Y, DDX5, DSG1, DSP, EEF1A1, EEF1A2, EEF1G, EIF4A1, EIF4A3, FASN, FEN1, FHL3, FLNA, GAPDH, GATAD2B, GCLM, GCN1, GTF2I, H1-6, H2AC12, H2BC13, H4C1, HCFC1, HNRNPK, HNRNPM,
HSP90AA1, HSP90AB1, HSPA1A, HSPA1B, HSPA1L, HSPA2, HSPA5, HSPA6, HSPA8, HSPB1, HSPD1, KIF23, LCN1, LMNA, MAD1L1, MAD2L1, MATR3, MYH9, MYL12B, NDRG1, NFIC, NUMA1, PARP1, PCBP1, PCBP2,
PCMT1, PCMTD1, PHGDH, PPIL1, PRPF19, PTBP1, RAB11A, RACGAP1, RAVER1, RBBP4, RBBP7, RCN1, RFC2, RFC4, RPL11, RPS3, RUVBL1, RUVBL2, SEPTIN7, SEPTIN9, SMARCE1, SNRPB, TARDBP, TBL1XR1, TMEM109,
TPR, TRIM28, TUBA1C, TUBA3E, TUBAL3, TUBB, TUBB2A, TUBB4B, TUBB6, TUBB7P, UBAP2L, UBC, UBQLN1, UBQLN4, VDAC1, VIM, XRCC6, YWHAG

Gene list: EPI-2341-1 (CDK4)
